Kinase: TYK2 (tyrosine kinase 2)
Species: Homo sapiens
Database: KEA3, Cheng.PPI library
Content: binding partners compiled by Cheng and colleagues

Interacting proteins (36):
CBL, CRKL, DNM2, EIF2AK2, ELP2, FYN, GHR, IFNAR1, IFNAR2, IL13RA1, IL6ST, IRS1, IRS2, JAK1, JAKMIP1, KLF10, LNX1, LYN, PDGFRB, PIK3R1, PLAUR, PRKCA, PRMT5, PTAFR, PTPN1,
PTPN6, PTPRC, RACK1, SOCS1, STAM2, STAT1, STAT2, TK1, UBE2F, VAV1, XRCC5
